Greater epithelial ridge cell, Inner Ear
Mus musculus, CellMarker 2.0

Papers: Lineage-tracing and translatomic analysis of damage-inducible mitotic cochlear progenitors identifies candidate genes regulating regeneration. PLoS biology 2021 (PMID 34758021)
Tissue: Inner Ear
Condition: normal

Marker genes (6):
- Igf2 (insulin-like growth factor 2): experiment (PMID 34758021)
- Adrb2 (adrenergic receptor, beta 2): experiment (PMID 34758021)
- Dlx5 (distal-less homeobox 5): experiment (PMID 34758021)
- Socs1 (suppressor of cytokine signaling 1): experiment (PMID 34758021)
- Igfbp3 (insulin-like growth factor binding protein 3): experiment (PMID 34758021)
- Socs3 (suppressor of cytokine signaling 3): experiment (PMID 34758021)
